phosphoserine residue binding (GO:0050815)
Homo sapiens, miEAA, GO Annotations indirect mature

microRNAs (403):
hsa-miR-20b-5p, hsa-miR-149-3p, hsa-miR-6738-5p, hsa-miR-6133, hsa-miR-4531, hsa-miR-1229-3p, hsa-miR-5187-5p, hsa-miR-30e-3p, hsa-miR-3915, hsa-miR-4540, hsa-miR-7106-5p, hsa-miR-6780b-5p, hsa-miR-193b-3p, hsa-miR-1910-3p, hsa-miR-140-5p, hsa-miR-6823-5p, hsa-miR-548aq-5p, hsa-miR-4269, hsa-miR-4325, hsa-miR-3614-5p, hsa-miR-1278, hsa-miR-4320, hsa-miR-939-5p, hsa-miR-4784, hsa-miR-4318,
hsa-miR-3689a-3p, hsa-miR-17-5p, hsa-miR-6856-5p, hsa-miR-4691-3p, hsa-miR-148a-3p, hsa-miR-7158-3p, hsa-miR-769-5p, hsa-miR-548ah-5p, hsa-miR-6129, hsa-miR-5010-5p, hsa-miR-374c-3p, hsa-miR-548b-3p, hsa-miR-3689c, hsa-miR-6127, hsa-miR-601, hsa-miR-6079, hsa-miR-6715b-5p, hsa-miR-3973, hsa-miR-8062, hsa-miR-200c-5p, hsa-miR-545-5p, hsa-miR-548ac, hsa-miR-4276, hsa-miR-186-5p, hsa-miR-4284,
hsa-miR-4495, hsa-miR-1909-5p, hsa-miR-6871-5p, hsa-miR-6785-5p, hsa-miR-10b-3p, hsa-miR-3163, hsa-miR-6870-3p, hsa-miR-4510, hsa-miR-6875-5p, hsa-miR-17-3p, hsa-miR-6721-5p, hsa-miR-199a-5p, hsa-miR-8054, hsa-miR-744-5p, hsa-miR-1-3p, hsa-miR-193a-3p, hsa-miR-3928-3p, hsa-miR-124-3p, hsa-miR-3126-5p, hsa-miR-6872-3p, hsa-miR-548o-5p, hsa-miR-33a-3p, hsa-let-7i-5p, hsa-let-7a-5p, hsa-miR-548i,
hsa-miR-5087, hsa-miR-5693, hsa-miR-548p, hsa-miR-92a-2-5p, hsa-miR-6775-5p, hsa-miR-548ap-3p, hsa-miR-6778-5p, hsa-miR-653-5p, hsa-miR-1301-3p, hsa-miR-6501-5p, hsa-miR-2053, hsa-miR-548av-5p, hsa-miR-4264, hsa-miR-6766-5p, hsa-miR-6780a-5p, hsa-miR-513c-3p, hsa-miR-6828-5p, hsa-miR-4302, hsa-miR-34b-3p, hsa-miR-4430, hsa-miR-4693-5p, hsa-miR-6753-5p, hsa-miR-934, hsa-miR-548h-5p, hsa-miR-381-5p,
hsa-miR-200b-3p, hsa-miR-1233-5p, hsa-miR-142-3p, hsa-miR-6088, hsa-miR-26a-5p, hsa-miR-6083, hsa-miR-20a-5p, hsa-miR-1275, hsa-miR-3184-5p, hsa-miR-615-3p, hsa-miR-548w, hsa-miR-503-3p, hsa-miR-130b-5p, hsa-miR-559, hsa-miR-4665-5p, hsa-miR-548ae-5p, hsa-miR-661, hsa-miR-3192-5p, hsa-miR-542-3p, hsa-miR-548o-3p, hsa-miR-765, hsa-miR-7977, hsa-miR-148b-3p, hsa-miR-202-3p, hsa-miR-4299,
hsa-miR-4537, hsa-miR-548k, hsa-miR-493-3p, hsa-miR-607, hsa-miR-550a-3p, hsa-miR-203a-5p, hsa-miR-548az-5p, hsa-miR-3151-5p, hsa-miR-4781-5p, hsa-miR-1185-5p, hsa-miR-548ar-5p, hsa-miR-6499-3p, hsa-miR-548l, hsa-miR-548d-5p, hsa-miR-597-3p, hsa-miR-30a-5p, hsa-miR-4433b-3p, hsa-miR-6883-5p, hsa-miR-619-3p, hsa-miR-887-5p, hsa-miR-4468, hsa-miR-32-3p, hsa-miR-6806-5p, hsa-miR-574-5p, hsa-miR-511-3p,
hsa-miR-6893-5p, hsa-miR-6808-5p, hsa-miR-484, hsa-miR-4753-3p, hsa-miR-4271, hsa-miR-4280, hsa-miR-1277-5p, hsa-miR-3659, hsa-miR-6744-5p, hsa-miR-631, hsa-miR-1266-3p, hsa-miR-378a-5p, hsa-miR-409-3p, hsa-miR-6734-5p, hsa-miR-519d-3p, hsa-miR-513a-3p, hsa-miR-1229-5p, hsa-miR-3189-5p, hsa-miR-5698, hsa-miR-6756-5p, hsa-miR-3150b-3p, hsa-miR-1225-5p, hsa-miR-2681-3p, hsa-miR-30c-2-3p, hsa-miR-3173-3p,
hsa-miR-1273h-5p, hsa-miR-4781-3p, hsa-miR-548a-5p, hsa-miR-6783-5p, hsa-miR-558, hsa-miR-30c-1-3p, hsa-miR-671-5p, hsa-miR-548ak, hsa-miR-4458, hsa-miR-876-3p, hsa-miR-6758-3p, hsa-miR-7114-5p, hsa-miR-4480, hsa-miR-3609, hsa-miR-27a-3p, hsa-miR-3150a-3p, hsa-miR-7111-5p, hsa-miR-24-3p, hsa-miR-4525, hsa-miR-541-3p, hsa-miR-3662, hsa-miR-4658, hsa-miR-4472, hsa-let-7d-5p, hsa-miR-5581-3p,
hsa-miR-6825-5p, hsa-miR-766-5p, hsa-miR-569, hsa-miR-5584-5p, hsa-miR-548y, hsa-miR-1255a, hsa-miR-221-3p, hsa-miR-3661, hsa-miR-27b-5p, hsa-miR-574-3p, hsa-miR-940, hsa-miR-5192, hsa-miR-106a-5p, hsa-let-7b-5p, hsa-miR-5692a, hsa-miR-410-3p, hsa-miR-5190, hsa-miR-6077, hsa-miR-155-5p, hsa-miR-548aa, hsa-miR-1276, hsa-miR-302a-5p, hsa-miR-3916, hsa-miR-526b-3p, hsa-miR-6728-5p,
hsa-miR-4797-3p, hsa-miR-6742-5p, hsa-miR-5094, hsa-miR-4423-5p, hsa-miR-143-5p, hsa-miR-98-5p, hsa-miR-4711-3p, hsa-miR-3652, hsa-miR-7850-5p, hsa-miR-548au-5p, hsa-miR-548c-5p, hsa-miR-218-5p, hsa-miR-6790-5p, hsa-miR-625-5p, hsa-miR-522-3p, hsa-miR-4725-3p, hsa-miR-627-3p, hsa-miR-6501-3p, hsa-miR-1294, hsa-miR-216a-3p, hsa-miR-378a-3p, hsa-miR-3689b-3p, hsa-miR-1914-3p, hsa-miR-4516, hsa-miR-296-5p,
hsa-miR-6769b-5p, hsa-miR-3133, hsa-miR-3679-5p, hsa-miR-6763-5p, hsa-miR-6891-5p, hsa-miR-3663-3p, hsa-miR-491-5p, hsa-miR-4700-5p, hsa-miR-4464, hsa-miR-134-3p, hsa-miR-1343-5p, hsa-miR-4768-3p, hsa-miR-3977, hsa-miR-3125, hsa-miR-548ap-5p, hsa-miR-194-3p, hsa-miR-548t-5p, hsa-miR-548j-5p, hsa-miR-4733-5p, hsa-miR-122b-5p, hsa-miR-6838-3p, hsa-miR-4500, hsa-miR-744-3p, hsa-miR-944, hsa-miR-4779,
hsa-miR-4434, hsa-miR-5582-3p, hsa-miR-548am-5p, hsa-miR-548ay-5p, hsa-miR-6511a-5p, hsa-let-7g-5p, hsa-miR-1827, hsa-miR-877-3p, hsa-miR-551b-5p, hsa-miR-6770-5p, hsa-miR-651-3p, hsa-miR-3681-3p, hsa-let-7e-5p, hsa-miR-6878-5p, hsa-miR-182-3p, hsa-miR-3157-5p, hsa-miR-1252-3p, hsa-miR-548b-5p, hsa-miR-620, hsa-miR-190a-3p, hsa-miR-5582-5p, hsa-miR-1265, hsa-miR-504-3p, hsa-miR-874-3p, hsa-miR-6509-5p,
hsa-miR-4722-5p, hsa-miR-2681-5p, hsa-miR-4650-3p, hsa-miR-3605-5p, hsa-miR-5090, hsa-miR-31-5p, hsa-miR-548ab, hsa-miR-4796-3p, hsa-miR-3166, hsa-miR-548bb-5p, hsa-miR-3127-5p, hsa-miR-490-5p, hsa-miR-4769-5p, hsa-miR-548z, hsa-miR-486-3p, hsa-miR-30b-3p, hsa-miR-6130, hsa-miR-199b-5p, hsa-miR-423-5p, hsa-miR-1255b-5p, hsa-miR-6779-5p, hsa-miR-22-5p, hsa-miR-30d-3p, hsa-miR-590-3p, hsa-miR-5011-5p,
hsa-miR-143-3p, hsa-miR-6516-5p, hsa-miR-4748, hsa-miR-6068, hsa-miR-203b-3p, hsa-miR-3175, hsa-miR-6859-5p, hsa-miR-4728-5p, hsa-miR-6834-5p, hsa-miR-5002-5p, hsa-miR-6799-5p, hsa-miR-6788-5p, hsa-miR-4457, hsa-miR-4323, hsa-miR-892a, hsa-miR-4770, hsa-miR-4649-3p, hsa-miR-106b-5p, hsa-miR-4737, hsa-miR-152-3p, hsa-miR-6870-5p, hsa-miR-92b-3p, hsa-miR-3606-3p, hsa-miR-8485, hsa-miR-3943,
hsa-miR-5703, hsa-miR-4648, hsa-miR-329-5p, hsa-miR-320a-3p, hsa-miR-4447, hsa-let-7c-5p, hsa-miR-340-3p, hsa-miR-6809-3p, hsa-miR-335-3p, hsa-miR-4445-5p, hsa-miR-548n, hsa-miR-548d-3p, hsa-miR-93-5p, hsa-miR-3135b, hsa-miR-30a-3p, hsa-miR-122-5p, hsa-miR-6758-5p, hsa-miR-548ad-5p, hsa-miR-22-3p, hsa-miR-654-5p, hsa-miR-375-3p, hsa-miR-6769a-3p, hsa-miR-224-3p, hsa-miR-1270, hsa-miR-2392,
hsa-miR-5194, hsa-miR-548h-3p, hsa-miR-548as-5p, hsa-miR-6873-5p, hsa-miR-149-5p, hsa-let-7f-5p, hsa-miR-128-3p, hsa-miR-548t-3p, hsa-miR-6731-5p, hsa-miR-4654, hsa-miR-152-5p, hsa-miR-548bb-3p, hsa-miR-323a-5p, hsa-miR-3121-3p, hsa-miR-100-5p, hsa-miR-8085, hsa-miR-30c-5p, hsa-miR-6796-5p, hsa-miR-4775, hsa-miR-4683, hsa-miR-455-3p, hsa-miR-873-5p, hsa-miR-200c-3p, hsa-miR-4723-5p, hsa-miR-1323,
hsa-miR-4786-5p, hsa-miR-8068, hsa-miR-324-5p
